Relations of Homo sapiens FAM72B in curated interaction databases, through Pathway Commons

FAM72B interacts with KPRP (IntAct/BioGRID) [PMID 32296183]; OTX1 (IntAct/BioGRID) [PMID 32296183].